Organism: Caenorhabditis elegans
Source: Gene Ontology annotations
Aspect: biological process
Evidence codes: IDA direct assay

Genes annotated directly (1):
- clhm-1 (Calcium homeostasis modulator protein): involved in, IDA PMID:32832629

GO term: ATP export
The directed movement of ATP out of a cell or organelle.
Identifier: GO:1904669
Parent terms: is a ATP transport
